Organism: Dictyostelium discoideum
Source: Gene Ontology annotations
Aspect: molecular function
Evidence codes: IPI physical interaction

Genes annotated directly (1):
- gpbA (G protein b): enables, IPI with gpgA PMID:16135826

GO term: G-protein gamma-subunit binding
Binding to a G-protein gamma subunit.
Identifier: GO:0031682
Synonyms: G-gamma protein subunit binding
Parent terms: is a protein binding
